Organism: Rattus norvegicus
Source: Gene Ontology annotations
Aspect: biological process
Evidence codes: IDA direct assay; ISS sequence or structural similarity

Genes annotated directly (1):
- Chp1 (calcineurin-like EF-hand protein 1): involved in, IDA PMID:12966074

Genes annotated directly: involved in, ISS (8):
Ppia, Niban1, Ppial4d, Lyn, Cib1, Prr5l, Atg14, Cdk5rap3

Further genes annotated to more specific terms (22):
Mapk8ip1, Pard3, Gskip, Errfi1, Pdcd4, Zgpat, Adarb1, Cnksr3, Dnajc3, Ptprc, Cadm4, Rgs14, Dnaja1, Thy1, Cdk5rap1, Srcin1, Sirt2, Trib3, Ceacam1, Rb1, Ptpn2, Apc

GO term: negative regulation of protein phosphorylation
Any process that stops, prevents or reduces the rate of addition of phosphate groups to amino acids within a protein.
Identifier: GO:0001933
Synonyms: down regulation of protein amino acid phosphorylation; down-regulation of protein amino acid phosphorylation; downregulation of protein amino acid phosphorylation; negative regulation of protein amino acid phosphorylation
Parent terms: is a regulation of protein phosphorylation; is a negative regulation of protein modification process; is a negative regulation of phosphorylation
Regulates: negatively regulates protein phosphorylation
Child terms with annotated genes: negative regulation of protein kinase activity (21); negative regulation of peptidyl-threonine phosphorylation (3); negative regulation of protein autophosphorylation (2); negative regulation of peptidyl-serine phosphorylation (1); negative regulation of peptidyl-tyrosine phosphorylation (5); negative regulation of endoplasmic reticulum stress-induced eIF2 alpha phosphorylation (1)
